# monoacylglycerol lipase activity

Organism: Caenorhabditis elegans
Source: Gene Ontology annotations
Aspect: molecular function
Evidence codes: EXP inferred from experiment; IBA biological aspect of ancestor; IEA electronic annotation

Catalysis of the reaction: a monoacylglycerol + H2O = a fatty acid + glycerol + H+.

Genes annotated directly (4):
- abhd-3.1 (AB hydrolase-1 domain-containing protein): enables, IBA
- F37A4.1 (alpha/beta hydrolase): enables, IBA
- abhd-3.2 (AB hydrolase-1 domain-containing protein;Protein abhd-3.2): enables, IBA
- faah-4 (Monoglyceride lipase faah-4): enables, EXP PMID:30911178; IEA

Identifier: GO:0047372
Parent terms: is a lipase activity; is a carboxylic ester hydrolase activity
